Organism: Xenopus laevis
Source: Xenbase phenotype annotations

Genes whose perturbation gives this phenotype (4):
- atp6v0c.L (ATPase, H+ transporting, lysosomal 16kDa, V0 subunit c L homeolog): mRNA injection PMID:21761475
- atp6v0c.S (ATPase, H+ transporting, lysosomal 16kDa, V0 subunit c S homeolog): mRNA injection PMID:21761475
- ras-dva1.L (ras-related protein ras-dva L homeolog): morpholino injection PMID:16670431
- ras-dva1.S (ras-related protein ras-dva S homeolog): morpholino injection PMID:16670431

Phenotype: absent olfactory pit
Absence of olfactory pit.
Identifier: XPO:0103304
Synonyms: missing olfactory pit
